Organism: Homo sapiens
Source: TFLink, small- and large-scale evidence

Targets (265):
MFF COG4 CDCA7 TNRC18 VPS52 MRPL13 NUP188 ARHGEF1 BASP1 ANXA2 FZD1 TK1 SAT1 RPL37A EIF4G3 SLC8A3 RPL7 RPL17-C18orf32 NUTM1 SLITRK3 STAT6 DPP8 PSMD1 DMTF1 SEC62
STX6 VPS51 RAB5B EIF4ENIF1 IRS1 ZC2HC1C RPS3 RBBP4 RPL41 EZH1 ZFHX3 SLC4A5 TMEM52B ESF1 IGFL4 UBE2M RAB2B STRIP2 SMARCC1 RPS2 INTS5 ATAD3A CREBZF RPS6KB1 USP47
TMEM18 RPL37 RPS3A ZBED8L RNPS1 SRP19 RPS20 TP53I3 RPL3 FLI1 SLC25A11 RAB18 ARHGAP1 SNRPB SETD5 RPL24 RCBTB2 NDUFAF6 RPS23 PUM1 ISLR2 SMAD4 RPS14 FOXS1 TXNIP
LSM8 DHX29 TMEM232 AIFM2 RBM5 DRC9 PCBP2 HMGA2 IFRD1 SMG5 ADAMTSL5 SLC25A44 HYCC2 UBE3C NR2F1 SMCHD1 KLHDC9 TRIM41 TUBD1 NDUFB3 PRRC2C FGFBP3 MDM2 ANKLE2 RPL36
PDZD2 AFMID RPL5 RPL32 TGS1 WWP2 MTBP KDM4A ZNF16 ZNF268 NKIRAS1 RIF1 KCTD10 NUP155 ZBTB20 RPS15A LAMTOR5 RPS4X APIP RHOQ EFCAB7 ICMT ELAPOR1 SNX16 ACYP1
TOX4 ATP5PB UBE2I NKAPD1 RPS7 DHX15 BRWD3 ZNF799 PSEN1 ITGB3BP TRDJ3 DNA2 MEIS2 H2BC11 KAT2A CCDC97 OPA1 NSA2 WDR76 ZNF721 RPL10A COMMD1 ATP6V1E2 TVP23B MDGA1
POLR3B ZNF317 DLX3 TYK2 MECOM FANCB PRPF4 UBE3B ZNF462 PCOLCE VTI1A RPL17 RPL6 RIBC1 SEMA3A SMC4 ALKBH1 RPS10 NOP10 DHX9 WDR77 KMT5B PHF20 CSTF2T PAXBP1
DHX58 RPL27 C10orf143 TSLIG2 HNRNPU GFM2 H2BC4 SVIL SH2B1 ZMYM3 SEC31A PGK1 CCAR1 E2F3 MAP3K8 EEF1A1 ZFX CFAP276 MPV17 HDAC8 TMEM79 DEGS1 MRPL44 RNF167 SMYD2
CCT4 RPL15 SMC1A MCM3 SRSF11 DPYSL2 ZNF335 DDX39B RPS10-NUDT3 GMFB ZNF425 EIF3F PHIP MAPK10 ZNF408 LUC7L3 RPS18 PNO1 CDC27 RPL39 MOSPD2 DNAAF10 PDHX RPL11 SLC71A1
SF3B3 ZNF398 NACA HSPB9 FBXO11 ZNF718 TIMM9 TGM2 RPL8 ARPC5L SMARCD2 YEATS2 FANCI VEZT RPL29 GBA1 ZDHHC6 NREP CSNK1D RSBN1L STK3 ARG2 NDUFAF5 FGF7 C19orf48P
SMG8 CEACAM19 AARS1 CPVL EMC3 ERVK3-1 PMEL GOLM2 ZNF655 ZNF827 RPL35A KIAA0586 KCNJ5 DMC1 XPO5

Transcription factor: ZZZ3 (zinc finger ZZ-type containing 3)
